Organism: Rattus norvegicus
Source: Alliance of Genome Resources disease annotations
Evidence codes: IEA electronic annotation

Associated genes (1):
- Gzf1 (GDNF-inducible zinc finger protein 1): implicated via orthology, IEA based on GZF1 (Hsa)

Disease: joint laxity, short stature, and myopia
A syndrome characterized by joint laxity, short stature, and severe myopia with prominent eyes that has material basis in homozygous mutation in the GZF1 gene on chromosome 20p11.
Identifier: DOID:0070748
Synonyms: GZF1-related condition; JLSM
Parent terms: is a autosomal recessive disease; is a myopia; is a syndrome; is a Joint Instability; is a Multiple Abnormalities; is a Dwarfism
